GO term: heterophilic cell-cell adhesion
Species: Macaca mulatta
Database: Gene Ontology annotations
Description: The attachment of an adhesion molecule in one cell to a nonidentical adhesion molecule in an adjacent cell.
Identifier: GO:0007157
Parent terms: is a cell-cell adhesion
Aspect: biological process
Evidence codes: IBA biological aspect of ancestor; IEA electronic annotation; ISS sequence or structural similarity

Genes annotated directly (6):
- JAML (junction adhesion molecule like): involved in, IEA; IBA
- NECTIN1 (nectin cell adhesion molecule 1): involved in, IEA; IBA
- NECTIN3 (nectin cell adhesion molecule 3): involved in, IBA; IEA
- SELE (selectin E): involved in, IBA; IEA
- CXADR (CXADR Ig-like cell adhesion molecule): involved in, IEA; ISS
- CD6 (CD6 molecule): involved in, IBA; IEA

Genes annotated directly: involved in, IEA (13):
- ALCAM (activated leukocyte cell adhesion molecule)
- CADM1 (cell adhesion molecule 1)
- CADM3 (cell adhesion molecule 3)
- CBLN1 (cerebellin 1 precursor)
- CRTAM (cytotoxic and regulatory T cell molecule)
- DCHS1 (dachsous cadherin-related 1)
- FAT4 (FAT atypical cadherin 4)
- GRID2 (glutamate ionotropic receptor delta type subunit 2)
- ITGAL (integrin subunit alpha L)
- LOC708398
- NLGN1 (neuroligin 1)
- UMOD (uromodulin)
- VCAM1 (vascular cell adhesion molecule 1)

Genes annotated directly: involved in, IBA (22):
HMCN1, CEACAM19, PVR, NTM, LOC714190, CRB2, LSAMP, IGSF23, SCARF1, AMIGO2, NECTIN4, AMIGO3, SELL, SCARF2, SELP, AMIGO1, CEACAM18, NEGR1, F6YVT1, JAG2, CRB1, OPCML
